# TEMSIROLIMUS-DOWN SARS-COV-2-UP-Cluster-1

Organism: Homo sapiens
Source: Enrichr library Enrichr Users Contributed Lists 2020
Set type: gene lists contributed by users
Resource: https://maayanlab.cloud/Enrichr

Genes (64):
KLF10, DTX3L, TXNIP, LYN, TRIB1, IFI44, ERAP1, CXCL10, DHX58, IFIH1, CCL5, RSAD2, IFITM2, CXCL11, DDX60, PML, IFIT2, TLR3, HERC6, CCL2, MX2, CFB, SAMD9L, SAMHD1, B2M,
GBP1, SDC4, CFH, IFIT3, XAF1, WFDC5, CDCP1, ISG15, IRF7, IFITM3, CX3CL1, EPSTI1, CTSS, BST2, IFI44L, TRANK1, PLSCR1, NMI, ASS1, OASL, ICAM1, SP110, IFIT1, LIF, TMEM140,
IRF1, GBP2, BIRC3, USP41P, USP18, IFIT1B, MX1, RTP4, GBP3, CYLD, FN1, IFI35, PMAIP1, LAMP3
